Transcription factor: ZNF729 (zinc finger protein 729)
Species: Homo sapiens
Database: ChEA3 tissue library, breast
Content: genes co-expressed with the factor in samples of this tissue

Co-expressed genes (300):
ZNF676, NXNL2, CIMIP4, ZNF492, ZNF209P, GABRA4, TECRL, RP1-59B16.1, CTC-340A15.1, GOLGA2P11, RP11-409K15.1, SLC6A16, EZHIP, RHOXF1P3, SERPINI2, SPMAP2L, WASHC2EP, NUDT16L2P, ZNF98, CTD-2561J22.2, RP11-262D11.2, HMGB1P25, CTD-2194M22.1, RP11-358N4.5, RP3-393P12.1,
RBMXP4, IL21R, VN1R25P, MTND4LP25, RP11-167N24.3, RP11-288G3.3, SSX3, PGBD4P5, FABP2, RP6-166C19.16, AC009065.1, RPS10P20, RP3-491M17.1, GRAMD4P7, RPL23AP35, RP11-843B15.1, LGI1, RP11-149F8.3, RP11-849F2.10, AC009969.1, MTCO3P27, RP11-313J2.1, OR6K1P, RPS27P26, PRDM5,
RP1-197O17.3, BCL2, EFCAB6, IGLVVI-22-1, RSL24D1P1, PTGES3P5, RP11-548H18.2, RP11-271C24.3, ZNF355P, RP11-474L11.5, RP11-122L4.2, CCDC136, CTD-2151A2.3, YBX1P10, RP11-324J13.3, ATP7A, GTF2F2P2, RPS26P34, AC003045.1, TRIM51DP, SPATA6, TRIM51G, FNDC8, FAR2P3, RP11-774G5.1,
UBE2QL1, RP11-25L5.2, RP11-1037D22.1, RP11-561N12.2, ZNF92P2, RPS15AP32, COX6B1P5, SLC4A1APP2, VN1R87P, RP11-403N16.5, RP11-417J1.3, DEFB127, NDUFB4P2, LSM1P2, CTD-2347I17.1, MTND4LP12, CTD-2285G11.1, RPS26P47, HNRNPCL1, AC007969.5, HLA-DRB7, RP11-119H12.3, RP1-215K18.4, TRGC2, PPEF1,
RP11-554L12.2, POU4F2, YBX1P6, BRAF, BCRP7, CTA-369K23.1, PRPS1P1, RP11-241F15.3, MRPL53P1, KCTD10P1, KIAA0513, SSX2B, RP11-296P7.4, MRPS18CP6, KRTAP8-2P, TRIM64, SIGLEC10, RBBP7, RP11-313I2.6, ZNF727, KRTAP19-9P, ATP5MGP2, TMBIM7P, CTD-2501B8.1, MTND3P16,
TXNP2, RP11-428G5.6, RP1-37N7.6, AF228730.8, RP11-983G14.2, AL596220.1, AC007279.2, ATP6V1G1P2, ELL, RHOXF1P1, LIPT1P1, ATP4B, ZSCAN16, NLRP11, TTLL13, ADH7, RP11-718B12.1, RNF10, LDHAL6CP, RP11-574M7.1, ZNF99, RP11-296E7.1, STS, ESR2, DNAJC5B,
RP11-462B18.3, RP11-626K17.2, TRAV6, DNM1P46, RP11-521C20.1, SPTA1, ZC2HC1B, RPS4XP9, COL6A4P2, PPP1R1C, NAA30, RP11-134C1.1, NOTCH2P1, GS1-600G8.4, KLF2P4, RP11-25H11.1, SAMD3, OR5AC4P, DEFB105A, RGPD3, C10orf143, ARHGAP10, SYBU, RP11-535E8.2, NF1P1,
LA16C-431H6.6, ZNF107, YBX1P1, ARL5AP4, HLA-DPB2, KRABD5P1, IRX1P1, PAF1, RP11-397G17.1, TNIK, HSPD1P3, UBQLN1P1, NMRK1, RP11-52B19.10, RP3-417G15.1, RP11-259P15.4, RIPPLY2, CTD-3233P19.8, RP11-494I9.1, RP3-416J7.1, MTND1P19, RP11-1134I14.6, RP11-303G3.10, VMO1, SCN1A,
RP5-827C21.1, NPIPB9, IFT56, NANOGNB, LGALS9DP, RP11-330L19.1, VDAC1P12, RP11-728D14.6, GTF3AP5, UGT3A2, YBX1P3, ZNF233, RAX2, RP11-316E14.2, TAS2R7, ANKRD20A8P, RP11-10F11.2, RPS24P6, CTA-85E5.7, ZNF717, RP11-74D7.1, DPY19L2P1, SLCO6A1, RP11-393B14.2, ZNF442,
AGGF1P3, ANKLE1, MYL12AP1, RP11-91J3.1, AP006294.2, FASLG, OR11H5P, AC104651.3, ZNF728, AGTR2, RP11-356M17.1, OPRM1, WBP2NL, ZNF849P, ITPRID1, SSU72P1, MAS1, AC009362.2, FOXD4L5, POTEG, HNRNPCP8, CCDC169, NBPF17P, PNPT1P2, MKRN3,
OR5BL1P, PWWP2AP1, RP11-16E18.1, AUH, ST6GAL2, RPL36AP53, ISG20L2, MRGPRX2, RP11-89C3.2, GHC-1077H7.2, RP11-598F17.2, RP11-132E11.4, GH1, RP11-600G3.1, RP11-10A7.1, DEFB133, SMIM11B, CDH7, KRTAP8-3P, KCNH5, RRP12, IGHV1OR15-3, RP11-756P10.7, TMEM178B, ANKEF1,
RP11-173M1.3, TIAM2, RAMACL, ATP5F1AP4, RP11-448K10.1, RP4-736I12.1, RP11-362M19.1, RP11-264F23.1, RP11-209M4.1, RP11-389C8.1, FAM197Y9, C1orf105, HOATZ, RP11-65N13.6, MRPL27, BRAFP1, AC005281.1, MPPED2, RGR, BMS1P17, FOLH1, NSUN4, CTC-232P5.4, CTD-2313J17.3, UBE2V1P1
